positive regulation of gluconeogenesis
Arabidopsis thaliana, Gene Ontology annotations

Any process that activates or increases the frequency, rate or extent of gluconeogenesis.

Identifier: GO:0045722
Synonyms: up regulation of gluconeogenesis; up-regulation of gluconeogenesis; upregulation of gluconeogenesis
Parent terms: is a regulation of gluconeogenesis; is a positive regulation of biosynthetic process; is a positive regulation of glucose metabolic process
Regulates: positively regulates gluconeogenesis
Aspect: biological process
Evidence codes: IBA biological aspect of ancestor; IEA electronic annotation

Genes annotated directly (4):
- SNF4 (sucrose nonfermenting-like protein): involved in, IBA
- SSP4 (SCP1-like small phosphatase 4): involved in, IEA
- SSP4b (SCP1-like small phosphatase 4b): involved in, IEA
- SSP5 (SCP1-like small phosphatase 5): involved in, IEA
